# renal coloboma syndrome

Organism: Rattus norvegicus
Source: Rat Genome Database disease ontology annotations
Evidence codes: ISO sequence orthology; ISS sequence or structural similarity

A syndrome characterized by optic nerve coloboma and renal disease that has material basis in heterozygous mutation in the PAX2 gene on chromosome 10q24.

Genes annotated directly (1):
- Pax2 (paired box 2): ISO from CTD; ISO from OMIM; ISO from ClinVar PMID:10466411; 1 more

Identifier: DOID:0090006
Synonyms: CAKUT with or without ocular abnormalities; coloboma of optic nerve with renal disease; Coloboma-Ureteral-Renal Syndrome; CONGENITAL ANOMALIES OF THE KIDNEY AND URINARY TRACT WITH OR WITHOUT OCULAR ABNORMALITIES; isolated renal hypoplasia; Optic coloboma, vesicoureteral reflux, and renal anomalies
Parent terms: is a autosomal dominant disease; is a congenital anomalies of the kidney and urinary tract; is a kidney failure; is a coloboma; is a syndrome
